Set: XPC
Organism: Homo sapiens
Source: Harmonizome dataset MSigDB Cancer Gene Co-expression Modules
Set type: co-expressed gene
Association: gene-gene associations by co-expression of genes across collections of microarray samples
Measurement: gene expression by microarray or RNA-seq
xeroderma pigmentosum, complementation group C. This gene encodes a component of the nucleotide excision repair (NER) pathway. There are multiple components involved in the NER pathway, including Xeroderma pigmentosum (XP) A-G and V, Cockayne syndrome (CS) A and B, and trichothiodystrophy (TTD) group A, etc. This component, XPC, plays an important role in the early steps of global genome NER, especially in damage recognition, open complex formation, and repair protein complex formation. Mutations in this gene or some other NER components result in Xeroderma pigmentosum, a rare autosomal recessive disorder characterized by increased sensitivity to sunlight with the development of carcinomas at an early age. Alternatively spliced transcript variants have been found for this gene. [provided by RefSeq, Mar 2009] (NCBI Entrez Gene Database, 7508)
Link: http://www.broadinstitute.org/gsea/msigdb/cards/MORF_XPC

Genes (62):
ARCN1, ARF5, ARPC4, ATP5MF, ATP6V1F, BLCAP, CANX, CAPZB, CLN3, CNBP, COIL, COPS5, COPS6, COX5A, COX7A2L, CUX1, DDB2, DNPEP, DPM1, DRG1, EIF2B2, FAF2, GATD3, GLG1, HACL2,
HADHB, HTATSF1, HUWE1, IK, METAP1, NUBP1, OTUB1, PDAP1, PEX11B, POR, PPP1R7, PRKAR1A, PRPSAP1, PSMB4, PSMC2, RAB11A, RAB1A, RAC1, RAD23B, RAF1, SARS1, SDHA, SNW1, TIAL1, TOR1A,
TPR, TUG1, UBA1, UBE2A, UBR5, URI1, VGLL4, WIPI2, XPC, YWHAB, ZNHIT1, ZZZ3
